synaptic vesicle priming
Danio rerio, Gene Ontology annotations

A process that converts synaptic vesicles to a state of competence for calcium triggered fusion with the active zone membrane by bringing the two membranes into very close proximity. Priming typically (but not always) occurs after docking (Jahn and Fasshauer, 2012). Primed vesicles are also capable of spontaneously fusing with the active zone membrane.

Identifier: GO:0016082
Parent terms: is a protein-containing complex assembly; is a exocytic process; part of synaptic vesicle exocytosis
Aspect: biological process
Evidence codes: IBA biological aspect of ancestor

Genes annotated directly: involved in, IBA (9):
otofa, rims3, snap23.1, snap23.2, snap25a, snap25b, snap29, snap47, sv2a
